Organism: Xenopus laevis
Source: Gene Ontology annotations
Aspect: biological process
Evidence codes: IEA electronic annotation

Genes annotated directly: acts upstream of or within, IEA (8):
- pank3.S (pantothenate kinase 3 S homeolog)
- dcakd.L (dephospho-CoA kinase domain containing L homeolog)
- ppcs.L (phosphopantothenoylcysteine synthetase L homeolog)
- pank1.S (pantothenate kinase 1 S homeolog)
- pank1.L (pantothenate kinase 1 L homeolog)
- pank4.S (pantothenate kinase 4 S homeolog)
- coasy.L
- dcakd.S (dephospho-CoA kinase domain containing S homeolog)

GO term: coenzyme A biosynthetic process
The chemical reactions and pathways resulting in the formation of coenzyme A, 3'-phosphoadenosine-(5')diphospho(4')pantatheine, an acyl carrier in many acylation and acyl-transfer reactions in which the intermediate is a thiol ester.
Identifier: GO:0015937
Synonyms: CoA biosynthesis; coenzyme A anabolism; coenzyme A biosynthesis; coenzyme A formation; coenzyme A synthesis
Parent terms: is a coenzyme A metabolic process; is a sulfur compound biosynthetic process; is a purine-containing compound biosynthetic process; is a nucleoside phosphate biosynthetic process
